Organism: Homo sapiens
Source: Gene Ontology annotations
Aspect: biological process
Evidence codes: IBA biological aspect of ancestor; IDA direct assay; IEA electronic annotation; IGI genetic interaction; IMP mutant phenotype; NAS non-traceable author statement; TAS traceable author statement

Genes annotated directly (11):
- CTC1: involved in, TAS PMID:22763445
- TINF2 (TERF1 interacting nuclear factor 2): involved in, IMP PMID:15133513; IMP PMID:18443218; IDA PMID:21852327; IEA; 1 more
- TEN1 (TEN1 subunit of CST complex): involved in, TAS PMID:22763445
- POT1 (protection of telomeres 1): involved in, IMP PMID:15657433; TAS PMID:17237768; IGI with ACD PMID:17632522; IDA PMID:21852327; 5 more
- PRKDC (protein kinase, DNA-activated, catalytic subunit): involved in, IMP PMID:18710952
- TERF1 (telomeric repeat binding factor 1): involved in, IDA PMID:21852327
- TERF2 (telomeric repeat binding factor 2): involved in, IMP PMID:12768206; IMP PMID:14690602; IMP PMID:15657433; NAS PMID:17395247; 2 more
- ACD (ACD shelterin complex subunit and telomerase recruitment factor): involved in, NAS PMID:17237767; TAS PMID:17237768; IGI with POT1 PMID:17632522; IDA PMID:21852327; 3 more
- TERF2IP (TERF2 interacting protein): involved in, IDA PMID:21852327
- STN1 (STN1 subunit of CST complex): involved in, TAS PMID:22763445; IEA
- DCLRE1B (DNA cross-link repair 1B): involved in, IMP PMID:20479256

Complexes and other annotated entities (2):
- CST complex: involved in, TAS PMID:22763445
- Shelterin complex: involved in, IDA PMID:21852327

Further genes annotated to more specific terms (4):
MRE11, RAD50, NBN, TFIP11

GO term: telomere capping
A process in which telomeres are protected from degradation and fusion, thereby ensuring chromosome stability by protecting the ends from both degradation and from being recognized as damaged DNA. May be mediated by specific single- or double-stranded telomeric DNA binding proteins.
Identifier: GO:0016233
Synonyms: telomere end protection
Parent terms: is a telomere maintenance
Child terms with annotated genes: protection from non-homologous end joining at telomere (6); telomeric 3' overhang formation (4)
